REH
Homo sapiens, Harmonizome dataset Sanger Dependency Map Cancer Cell Line Proteomics

Link: https://cellmodelpassports.sanger.ac.uk/passports/SIDM00447
Set type: cell line
Association: gene-cell line associations by differential expression of genes across cell lines
Measurement: protein expression by mass spectrometry

Higher abundance (99):
- TOP2B (DNA topoisomerase II beta)
- SREK1 (splicing regulatory glutamic acid and lysine rich protein 1)
- GLRX (glutaredoxin)
- IQGAP3 (IQ motif containing GTPase activating protein 3)
- PTGS1 (prostaglandin-endoperoxide synthase 1)
- FTO (FTO alpha-ketoglutarate dependent dioxygenase)
- TIA1 (TIA1 cytotoxic granule associated RNA binding protein)
- RMI2 (RecQ mediated genome instability 2)
- MPP1 (MAGUK p55 scaffold protein 1)
- GATAD2B (GATA zinc finger domain containing 2B)
- CBFB (core-binding factor subunit beta)
- KDM4B (lysine demethylase 4B)
- CTBP1 (C-terminal binding protein 1)
- SATB2 (SATB homeobox 2)
- MSH2 (mutS homolog 2)
- ZC3H4 (zinc finger CCCH-type containing 4)
- POLD2 (DNA polymerase delta 2, accessory subunit)
- KIFC1 (kinesin family member C1)
- ASAH1 (N-acylsphingosine amidohydrolase 1)
- MCM3 (minichromosome maintenance complex component 3)
- MCM7 (minichromosome maintenance complex component 7)
- UHRF2 (ubiquitin like with PHD and ring finger domains 2)
- SRSF2 (serine and arginine rich splicing factor 2)
- NUBP2 (NUBP iron-sulfur cluster assembly factor 2, cytosolic)
- NMRAL1 (NmrA like redox sensor 1)
- POLR2I (RNA polymerase II subunit I)
- RNASEH2C (ribonuclease H2 subunit C)
- METTL16 (methyltransferase 16, RNA N6-adenosine)
- MED20 (mediator complex subunit 20)
- DDAH2 (DDAH family member 2, ADMA-independent)
- LUC7L3 (LUC7 like 3 pre-mRNA splicing factor)
- SUZ12 (SUZ12 polycomb repressive complex 2 subunit)
- PRR3 (proline rich 3)
- CSNK2A2 (casein kinase 2 alpha 2)
- PHLPP1 (PH domain and leucine rich repeat protein phosphatase 1)
- CUX1 (cut like homeobox 1)
- MCM5 (minichromosome maintenance complex component 5)
- CASK (calcium/calmodulin dependent serine protein kinase)
- EDC4 (enhancer of mRNA decapping 4)
- APBB1IP (amyloid beta precursor protein binding family B member 1 interacting protein)
- NCAPD2 (non-SMC condensin I complex subunit D2)
- ZC3HAV1L (ZC3HAV1 like)
- RNASEH2A (ribonuclease H2 subunit A)
- DAGLB (diacylglycerol lipase beta)
- HIRIP3 (HIRA interacting protein 3)
- WASF2 (WASP family member 2)
- CCNB2 (cyclin B2)
- BAIAP2 (BAR/IMD domain containing adaptor protein 2)
- ZHX2 (zinc fingers and homeoboxes 2)
- TPRKB (TP53RK binding protein)
- COG7 (component of oligomeric golgi complex 7)
- TEX14 (testis expressed 14, intercellular bridge forming factor)
- SRSF3 (serine and arginine rich splicing factor 3)
- MSH6 (mutS homolog 6)
- MYO6 (myosin VI)
- RCOR1 (REST corepressor 1)
- MAGI1 (membrane associated guanylate kinase, WW and PDZ domain containing 1)
- PSMB9 (proteasome 20S subunit beta 9)
- FANCA (FA complementation group A)
- TERF2IP (TERF2 interacting protein)
- TMEM263 (transmembrane protein 263)
- STIM2 (stromal interaction molecule 2)
- TBC1D5 (TBC1 domain family member 5)
- PIK3C3 (phosphatidylinositol 3-kinase catalytic subunit type 3)
- POLR2A (RNA polymerase II subunit A)
- MYO18A (myosin XVIIIA)
- ARHGAP17 (Rho GTPase activating protein 17)
- LOC102723922
- NUFIP1 (nuclear FMR1 interacting protein 1)
- BCL11A (BCL11 transcription factor A)
- ZNF428 (zinc finger protein 428)
- EEF1A2 (eukaryotic translation elongation factor 1 alpha 2)
- PCDHB4 (protocadherin beta 4)
- SH3GLB2 (SH3 domain containing GRB2 like, endophilin B2)
- CHMP7 (charged multivesicular body protein 7)
- RBM22 (RNA binding motif protein 22)
- CDK6 (cyclin dependent kinase 6)
- MTA2 (metastasis associated 1 family member 2)
- GABPA (GA binding protein transcription factor subunit alpha)
- PCLO (piccolo presynaptic cytomatrix protein)
- PPP1R18 (protein phosphatase 1 regulatory subunit 18)
- UHRF1 (ubiquitin like with PHD and ring finger domains 1)
- MORC3 (MORC family CW-type zinc finger 3)
- PIK3AP1 (phosphoinositide-3-kinase adaptor protein 1)
- MSTO1 (misato mitochondrial distribution and morphology regulator 1)
- ZNHIT3 (zinc finger HIT-type containing 3)
- RUNX1 (RUNX family transcription factor 1)
- GMPR2 (guanosine monophosphate reductase 2)
- BRD8 (bromodomain containing 8)
- ZNF608 (zinc finger protein 608)
- SPIN1 (spindlin 1)
- CPNE2 (copine 2)
- DDX20 (DEAD-box helicase 20)
- PIK3R1 (phosphoinositide-3-kinase regulatory subunit 1)
- RCHY1 (ring finger and CHY zinc finger domain containing 1)
- TTC33 (tetratricopeptide repeat domain 33)
- CTCF (CCCTC-binding factor)
- UBAC1 (UBA domain containing 1)
- BDH2 (3-hydroxybutyrate dehydrogenase 2)

Lower abundance (100):
- SYAP1 (synapse associated protein 1)
- MRPS30 (mitochondrial ribosomal protein S30)
- LMAN2L (lectin, mannose binding 2 like)
- EMC4 (ER membrane protein complex subunit 4)
- MRPL28 (mitochondrial ribosomal protein L28)
- PDHX (pyruvate dehydrogenase complex component X)
- NFU1 (NFU1 iron-sulfur cluster scaffold)
- CCDC51 (coiled-coil domain containing 51)
- ARMC10 (armadillo repeat containing 10)
- PCID2 (PCI domain containing 2)
- SRPRB (SRP receptor subunit beta)
- FUCA1 (alpha-L-fucosidase 1)
- MANF (mesencephalic astrocyte derived neurotrophic factor)
- LOC105373961
- PRKCI (protein kinase C iota)
- CALR (calreticulin)
- SFXN3 (sideroflexin 3)
- HSPA5 (heat shock protein family A (Hsp70) member 5)
- PLCH1 (phospholipase C eta 1)
- GNG10 (G protein subunit gamma 10)
- VAPB (VAMP associated protein B and C)
- VAPA (VAMP associated protein A)
- NOC2L (NOC2 like nucleolar associated transcriptional repressor)
- MRPL33 (mitochondrial ribosomal protein L33)
- STX16 (syntaxin 16)
- HSPE1 (heat shock protein family E (Hsp10) member 1)
- DNAJC3 (DnaJ heat shock protein family (Hsp40) member C3)
- DAP3 (death associated protein 3)
- ATP2A2 (ATPase sarcoplasmic/endoplasmic reticulum Ca2+ transporting 2)
- JADE1 (jade family PHD finger 1)
- TARBP2 (TARBP2 subunit of RISC loading complex)
- IDH3A (isocitrate dehydrogenase (NAD(+)) 3 catalytic subunit alpha)
- TMED3 (transmembrane p24 trafficking protein 3)
- ATP6V1F (ATPase H+ transporting V1 subunit F)
- ACOX1 (acyl-CoA oxidase 1)
- EMC7 (ER membrane protein complex subunit 7)
- PYCR1 (pyrroline-5-carboxylate reductase 1)
- CYCS (cytochrome c, somatic)
- RABAC1 (Rab acceptor 1)
- LGALS1 (galectin 1)
- MRPS33 (mitochondrial ribosomal protein S33)
- DHRS7 (dehydrogenase/reductase 7)
- PRDM10 (PR/SET domain 10)
- HNRNPLL (heterogeneous nuclear ribonucleoprotein L like)
- REXO4 (RNA exonuclease 4)
- PDHB (pyruvate dehydrogenase E1 subunit beta)
- SLC25A5 (solute carrier family 25 member 5)
- PCBP4 (poly(rC) binding protein 4)
- ATP1A1 (ATPase Na+/K+ transporting subunit alpha 1)
- MMGT1 (membrane magnesium transporter 1)
- MDH2 (malate dehydrogenase 2)
- MRPL12 (mitochondrial ribosomal protein L12)
- IDH3G (isocitrate dehydrogenase (NAD(+)) 3 non-catalytic subunit gamma)
- TMEM126B (transmembrane protein 126B)
- SPCS3 (signal peptidase complex subunit 3)
- GPD2 (glycerol-3-phosphate dehydrogenase 2)
- PTRH2 (peptidyl-tRNA hydrolase 2)
- YME1L1 (YME1 like 1 ATPase)
- MRPL57 (mitochondrial ribosomal protein L57)
- MIPEP (mitochondrial intermediate peptidase)
- TIMM22 (translocase of inner mitochondrial membrane 22)
- SAR1B (secretion associated Ras related GTPase 1B)
- DCAKD (dephospho-CoA kinase domain containing)
- RPS6KA1 (ribosomal protein S6 kinase A1)
- FLOT2 (flotillin 2)
- NFS1 (NFS1 cysteine desulfurase)
- NPTN (neuroplastin)
- P4HB (prolyl 4-hydroxylase subunit beta)
- MRPL3 (mitochondrial ribosomal protein L3)
- EMC1 (ER membrane protein complex subunit 1)
- MTPAP (mitochondrial poly(A) polymerase)
- TYSND1 (trypsin like peroxisomal matrix peptidase 1)
- PYCR2 (pyrroline-5-carboxylate reductase 2)
- ATP4A (ATPase H+/K+ transporting subunit alpha)
- SUCLG2 (succinate-CoA ligase GDP-forming subunit beta)
- POLG2 (DNA polymerase gamma 2, accessory subunit)
- UTP6 (UTP6 small subunit processome component)
- SF3B5 (splicing factor 3b subunit 5)
- DNAJB12 (DnaJ heat shock protein family (Hsp40) member B12)
- DPM1 (dolichyl-phosphate mannosyltransferase subunit 1, catalytic)
- CTTN (cortactin)
- AKAP13 (A-kinase anchoring protein 13)
- ALB (albumin)
- GLYCTK (glycerate kinase)
- RAB39A (RAB39A, member RAS oncogene family)
- PHYH (phytanoyl-CoA 2-hydroxylase)
- EFL1 (elongation factor like GTPase 1)
- LRPAP1 (LDL receptor related protein associated protein 1)
- DLAT (dihydrolipoamide S-acetyltransferase)
- ACAD9 (acyl-CoA dehydrogenase family member 9)
- MYDGF (myeloid derived growth factor)
- TMX2 (thioredoxin related transmembrane protein 2)
- RAB2A (RAB2A, member RAS oncogene family)
- SYNJ2BP (synaptojanin 2 binding protein)
- IRF2BPL (interferon regulatory factor 2 binding protein like)
- PTGES2 (prostaglandin E synthase 2)
- FKBP8 (FKBP prolyl isomerase 8)
- MTX1 (metaxin 1)
- MRPL44 (mitochondrial ribosomal protein L44)
- SLC25A6 (solute carrier family 25 member 6)
